PAK-4 protein kinase (PAK4)
Therapeutic Target Database, clinical trial target

Gene: PAK4
Synonyms: p21-activated kinase 4; Serine/threonine-protein kinase PAK 4; PAK-4; KIAA1142
Class: Kinase
EC number: EC 2.7.11.1
Function: Activation by various effectors including growth factor receptors or active CDC42 and RAC1 results in a conformational change and a subsequent autophosphorylation on several serine and/or threonine residues. Phosphorylates and inactivates the protein phosphatase SSH1, leading to increased inhibitory phosphorylation of the actin binding/depolymerizing factor cofilin. Decreased cofilin activity may lead to stabilization of actin filaments. Phosphorylates LIMK1, a kinase that also inhibits the activity of cofilin. Phosphorylates integrin beta5/ITGB5 and thus regulates cell motility. Phosphorylates ARHGEF2 and activates the downstream target RHOA that plays a role in the regulation of assembly of focal adhesions and actin stress fibers. Stimulates cell survival by phosphorylating the BCL2 antagonist of cell death BAD. Alternatively, inhibits apoptosis by preventing caspase-8 binding to death domain receptors in a kinase independent manner. Plays a role in cell-cycle progression by controlling levels of the cell-cycle regulatory protein CDKN1A and by phosphorylating RAN. Serine/threonine protein kinase that plays a role in a variety of different signaling pathways including cytoskeleton regulation, cell migration, growth, proliferation or cell survival.

Drugs by highest clinical status
Phase 1: KPT-9274 (inhibitor); PF-3758309 (inhibitor)
